Organism: Caenorhabditis elegans
Source: WormBase development annotations

Genes expressed at this stage: WBPaper00040986 (56):
alr-1 ama-1 attf-4 C25D7.10 C50F7.5 cdc-5L ceh-16 ceh-21 ceh-41 ceh-43 ceh-6 cep-1 cnd-1 dhhc-10 die-1 dsl-1 egl-27 egl-5 elt-1 elt-6 eor-1 F21D5.9 fkh-4 gadr-1 ges-1
glp-1 lin-26 lin-39 lsy-27 mab-5 madf-10 mnm-2 moe-3 myrf-2 nfyb-1 nhr-171 nhr-23 nhr-25 nhr-49 nhr-68 nhr-69 pal-1 pgp-3 pha-4 R144.3 rad-54.L2 rbm-26 saeg-2 sdz-28 sup-37
swsn-7 tbx-8 tps-2 ttx-3 unc-130 zip-8

Life stage: 363 min post first-cleavage Ce
The time period encompassing the 363rd minute post first cleavage at 20 Centigrade with respect to Sulston's lineage tree.
Identifier: WBls:0000474
Parent terms: is a occurrent; is a C. elegans life stage occurring during bean embryo; part of bean embryo Ce
